mir-9786
Sus scrofa, miEAA, miRBase Family precursor

microRNAs (2):
ssc-mir-9786-1 ssc-mir-9786-2
